# siderophore biosynthetic process

Organism: Homo sapiens
Source: Harmonizome dataset GO Biological Process Annotations 2015
Set type: biological process

The chemical reactions and pathways resulting in the formation of siderophores, low molecular weight Fe(III)-chelating substances made by aerobic or facultatively anaerobic bacteria, especially when growing under iron deficient conditions. The complexes of Fe(3+)-siderophores have very high stability constants and are taken up by specific transport systems by microorganisms; the subsequent release of iron requires enzymatic action. (Gene Ontology, GO_0019290)

Genes (1):
BDH2

Link: http://amigo.geneontology.org/amigo/term/GO:0019290
